Organism: Homo sapiens
Source: DisGeNET, curated associations
Class: Neoplastic Process

Associated genes (18):
- ATR (ATR checkpoint kinase): score 0.30; CGI; 0 papers
- CTNNB1 (catenin beta 1): score 0.30; CGI; 0 papers
- CUX1 (cut like homeobox 1): score 0.30; CGI; 0 papers
- EGFR (epidermal growth factor receptor): score 0.30; CGI; 0 papers
- FGFR2 (fibroblast growth factor receptor 2): score 0.30; CGI; 0 papers
- MSH6 (mutS homolog 6): score 0.30; CGI; 0 papers
- MAX (MYC associated transcriptional regulator X): score 0.30; CGI; 0 papers
- MLH1 (mutL homolog 1): score 0.30; CGI; 0 papers
- MSH2 (mutS homolog 2): score 0.30; CGI; 0 papers
- PIK3R2 (phosphoinositide-3-kinase regulatory subunit 2): score 0.30; CGI; 0 papers
- PMS1 (PMS1 homolog 1, mismatch repair system component): score 0.30; CGI; 0 papers
- PMS2 (PMS1 homolog 2, mismatch repair system component): score 0.30; CGI; 0 papers
- POLE (DNA polymerase epsilon, catalytic subunit): score 0.30; CGI; 0 papers
- PTEN (phosphatase and tensin homolog): score 0.30; CGI; 0 papers
- RAD21 (RAD21 cohesin complex component): score 0.30; CGI; 0 papers
- AXIN1 (axin 1): score 0.30; CGI; 0 papers
- SPOP (speckle type BTB/POZ protein): score 0.30; CGI; 0 papers
- FBXW7 (F-box and WD repeat domain containing 7): score 0.30; CGI; 0 papers

Disease: Carcinoma in situ of endometrium
UMLS: C0346191
